Organism: Arabidopsis thaliana
Source: miEAA, miRBase Family precursor

microRNAs (1):
- ath-MIR167c

microRNA set: MIR167 2
